Organism: Homo sapiens
Source: Harmonizome dataset GO Biological Process Annotations 2025
Set type: biological process
Association: gene-biological process associations from curated gene annotations
Measurement: association by literature curation

Genes (10):
- ATP2A2 (ATPase sarcoplasmic/endoplasmic reticulum Ca2+ transporting 2)
- ADIPOQ (adiponectin, C1Q and collagen domain containing)
- PTPRF (protein tyrosine phosphatase receptor type F)
- GREM2 (gremlin 2, DAN family BMP antagonist)
- BDNF (brain derived neurotrophic factor)
- ATP2A3 (ATPase sarcoplasmic/endoplasmic reticulum Ca2+ transporting 3)
- B2M (beta-2-microglobulin)
- HFE (homeostatic iron regulator)
- MMP9 (matrix metallopeptidase 9)
- ADAM15 (ADAM metallopeptidase domain 15)

Gene set: regulation of receptor binding
Any process that modulates the frequency, rate or extent of a protein or other molecule binding to a receptor. (Gene Ontology, GO_1900120)
Link: http://amigo.geneontology.org/amigo/term/GO:1900120
